Organism: Saccharomyces cerevisiae S288C
Source: Saccharomyces Genome Database phenotype annotations

Genes whose perturbation gives this phenotype (4):
- ALG2 (GDP-Man:Man(1)GlcNAc(2)-PP-dolichol alpha-1,3-mannosyltransferase): unspecified, classical genetics PMID:7877969
- VRG4 (GDP-mannose transporter): unspecified, classical genetics PMID:7877969
- MNN9 (mannosyltransferase complex subunit MNN9): unspecified, classical genetics PMID:7877969
- SEC53 (phosphomannomutase SEC53): unspecified, classical genetics PMID:7877969

Phenotype: resistance to chemicals: decreased (neomycin B sulfate)
Parent terms: is a resistance to chemicals: decreased
